Factor: CTCFL (CCCTC-binding factor like) (part 4 of 7)
Species: Homo sapiens
Database: GTRD 20.06
Method: at least one ChIP-seq meta-cluster of the factor in the promoter, -1000 to +100 bp from the transcription start site

Bound genes, continued:
ENSG00000279730, ENSG00000279742, ENSG00000279744, ENSG00000279753, ENSG00000279785, ENSG00000279791, ENSG00000279799, ENSG00000279840, ENSG00000279858, ENSG00000279865, ENSG00000279877, ENSG00000279879, ENSG00000279884, ENSG00000279886, ENSG00000279901, ENSG00000279905, ENSG00000279930, ENSG00000279956, ENSG00000279983, ENSG00000279988, ENSG00000280022, ENSG00000280032, ENSG00000280040, ENSG00000280046, ENSG00000280050,
ENSG00000280053, ENSG00000280068, ENSG00000280087, ENSG00000280116, ENSG00000280122, ENSG00000280129, ENSG00000280132, ENSG00000280136, ENSG00000280152, ENSG00000280161, ENSG00000280166, ENSG00000280177, ENSG00000280186, ENSG00000280187, ENSG00000280194, ENSG00000280211, ENSG00000280222, ENSG00000280229, ENSG00000280233, ENSG00000280239, ENSG00000280270, ENSG00000280277, ENSG00000280302, ENSG00000280303, ENSG00000280320,
ENSG00000280325, ENSG00000280326, ENSG00000280331, ENSG00000280359, ENSG00000280363, ENSG00000280367, ENSG00000280379, ENSG00000280400, ENSG00000280414, ENSG00000280417, ENSG00000280426, ENSG00000280435, ENSG00000280440, ENSG00000280530, ENSG00000280537, ENSG00000280571, ENSG00000280607, ENSG00000280671, ENSG00000280675, ENSG00000280717, ENSG00000280734, ENSG00000280778, ENSG00000280852, ENSG00000280890, ENSG00000280893,
ENSG00000280916, ENSG00000280987, ENSG00000281010, ENSG00000281126, ENSG00000281273, ENSG00000281311, ENSG00000281348, ENSG00000281501, ENSG00000281548, ENSG00000281641, ENSG00000281656, ENSG00000281741, ENSG00000281808, ENSG00000281937, ENSG00000282199, ENSG00000282206, ENSG00000282278, ENSG00000282527, ENSG00000282682, ENSG00000282728, ENSG00000282827, ENSG00000282836, ENSG00000282840, ENSG00000282870, ENSG00000282933,
ENSG00000282975, ENSG00000282988, ENSG00000282995, ENSG00000282996, ENSG00000283010, ENSG00000283023, ENSG00000283064, ENSG00000283065, ENSG00000283108, ENSG00000283117, ENSG00000283142, ENSG00000283143, ENSG00000283151, ENSG00000283162, ENSG00000283182, ENSG00000283186, ENSG00000283189, ENSG00000283208, ENSG00000283224, ENSG00000283263, ENSG00000283269, ENSG00000283321, ENSG00000283332, ENSG00000283352, ENSG00000283403,
ENSG00000283411, ENSG00000283430, ENSG00000283494, ENSG00000283515, ENSG00000283528, ENSG00000283529, ENSG00000283549, ENSG00000283563, ENSG00000283577, ENSG00000283580, ENSG00000283590, ENSG00000283602, ENSG00000283619, ENSG00000283627, ENSG00000283635, ENSG00000283663, ENTPD1-AS1, ENTPD2, ENTPD3, ENTPD3-AS1, ENTPD4, ENTPD5, ENTPD6, ENTPD7, ENTPD8,
ENTR1, ENTREP1, ENTREP2, ENTREP3, ENY2, EOGT, EOLA2, EOLA2-DT, EOMES, EP300, EP300-AS1, EP400, EP400P1, EPAS1, EPB41, EPB41L1, EPB41L2, EPB41L3, EPB41L4A, EPB41L4A-DT, EPB41L4B, EPB41L5, EPC1, EPC1-AS1, EPC2,
EPCAM, EPCIP-AS1, EPDR1, EPG5, EPHA1, EPHA10, EPHA2, EPHA4, EPHA5, EPHA5-AS1, EPHA6, EPHA8, EPHB1, EPHB3, EPHB4, EPHB6, EPHX1, EPHX2, EPHX4, EPIST, EPM2A, EPM2A-DT, EPM2AIP1, EPN1, EPN2,
EPN3, EPO, EPOR, EPPK1, EPRS1, EPS15, EPS15-AS1, EPS15L1, EPS8, EPS8L1, EPS8L2, EPSTI1, ERAL1, ERAP1, ERAS, ERBB2, ERBB3, ERBB4, ERBIN, ERC1, ERC2, ERCC1, ERCC3, ERCC4, ERCC5,
ERCC6, ERCC6L2, ERCC6L2-AS1, ERCC8, EREG, ERF, ERFE, ERG, ERG28, ERGIC1, ERGIC2, ERGIC3, ERH, ERI1, ERI2, ERI3, ERICH1, ERICH6, ERICH6-AS1, ERLEC1, ERLIN1, ERLIN2, ERLN, ERMAP, ERMARD,
ERMN, ERMP1, ERN1, ERN2, ERO1A, ERO1B, ERP29, ERP44, ERRFI1, ERV3-1, ERVK3-1, ESAM, ESAM-AS1, ESCO1, ESCO2, ESD, ESF1, ESM1, ESPL1, ESPN, ESPNL, ESR2, ESRP1, ESRP2, ESRRA,
ESRRB, ESRRG, ESS2, ESYT1, ESYT2, ESYT3, ETF1, ETFA, ETFBKMT, ETFDH, ETFRF1, ETHE1, ETNK1, ETNK1-DT, ETNK2, ETNPPL, ETS1, ETS2, ETV1, ETV2, ETV3, ETV4, ETV5, ETV6, ETV7,
EVA1C, EVC, EVI5, EVI5L, EVL, EWSAT1, EWSR1, EXD1, EXD2, EXD3, EXO1, EXO5, EXOC1, EXOC2, EXOC3, EXOC3L1, EXOC3L4, EXOC4, EXOC5, EXOC6B, EXOC7, EXOC8, EXOG, EXOSC1, EXOSC10,
EXOSC3, EXOSC4, EXOSC5, EXOSC6, EXOSC7, EXOSC8, EXOSC9, EXT1, EXT2, EXTL2, EXTL3, EXTL3-AS1, EYA1, EYA2, EYA4, EZH1, EZH2, EZR, F11R, F12, F13A1, F2R, F2RL1, F2RL2, F2RL3,
F3, F7, F8, FA2H, FAABTP, FAAH, FAAP100, FAAP20, FAAP24, FABP5, FABP5P3, FADD, FADS1, FADS2, FADS3, FAF1, FAF2, FAH, FAHD1, FAHD2A, FAHD2B, FAIM, FAIM2, FALEC, FAM107A,
FAM107B, FAM110A, FAM110C, FAM111A, FAM111A-DT, FAM114A1, FAM114A2, FAM117A, FAM117B, FAM120A, FAM120AOS, FAM120B, FAM120C, FAM124A, FAM131A, FAM131B, FAM131B-AS2, FAM131C, FAM133B, FAM133GP, FAM135A, FAM135A-AS1, FAM13A, FAM13B, FAM13C,
FAM149A, FAM149B1, FAM149B1P1, FAM151B, FAM151B-DT, FAM156A, FAM157A, FAM157D, FAM161A, FAM161B, FAM162A, FAM163A, FAM167A, FAM168A, FAM168B, FAM169A, FAM171A1, FAM171A2, FAM171B, FAM174A-DT, FAM174B, FAM174C, FAM177B, FAM184A, FAM185A,
FAM187A, FAM193A, FAM193B, FAM199X, FAM204A, FAM20A, FAM20B, FAM20C, FAM216A, FAM217B, FAM218A, FAM219A, FAM219B, FAM21EP, FAM220A, FAM221A, FAM221B, FAM222A, FAM222B, FAM225A, FAM225B, FAM227A, FAM227B, FAM228B, FAM229A,
FAM229B, FAM234A, FAM241A, FAM241B, FAM24B, FAM32A, FAM3A, FAM3B, FAM3C, FAM43A, FAM47E, FAM50A, FAM50B, FAM53A, FAM53B, FAM66B, FAM66C, FAM76A, FAM76B, FAM78A, FAM78B, FAM81A, FAM86B3P, FAM86C1P, FAM86C2P,
FAM86DP, FAM86EP, FAM86GP, FAM86HP, FAM86JP, FAM86KP, FAM89B, FAM8A1, FAM91A1, FAM9B, FAM9C, FAN1, FANCA, FANCD2, FANCE, FANCG, FANCI, FANCL, FANCM, FANK1, FANK1-AS1, FAR1, FAR2, FAR2-AS1, FAR2P2,
FAR2P3, FARP1, FARP2, FARS2, FARSA, FARSA-AS1, FAS, FASN, FASTK, FASTKD1, FASTKD2, FASTKD3, FASTKD4, FASTKD5, FAT1, FAT3, FAT4, FAUP4, FAXC, FAXDC2, FBF1, FBH1, FBL, FBLIM1, FBLN1,
FBLN2, FBLN7, FBN1, FBN1-DT, FBN2, FBN3, FBP1, FBRS, FBRSL1, FBXL12, FBXL13, FBXL14, FBXL15, FBXL16, FBXL17, FBXL18, FBXL19, FBXL19-AS1, FBXL2, FBXL20, FBXL3, FBXL4, FBXL5, FBXL6, FBXL7,
FBXL8, FBXL9P, FBXO10, FBXO11, FBXO15, FBXO16, FBXO17, FBXO2, FBXO21, FBXO22, FBXO24, FBXO25, FBXO27, FBXO28, FBXO3, FBXO30, FBXO31, FBXO32, FBXO33, FBXO34, FBXO34-AS1, FBXO36, FBXO38, FBXO4, FBXO41,
FBXO42, FBXO43, FBXO44, FBXO45, FBXO46, FBXO47, FBXO48, FBXO5, FBXO6, FBXO7, FBXO9, FBXW11, FBXW12, FBXW2, FBXW4, FBXW5, FBXW7, FBXW8, FBXW9, FCAMR, FCF1, FCGR3A, FCGRT, FCHO1, FCHO2,
FCHSD1, FCHSD2, FCN2, FCRL2, FCRLB, FCSK, FDFT1, FDPS, FDX2, FDXACB1, FDXR, FECH, FEM1A, FEM1B, FEM1C, FEN1, FENDRR, FER, FER1L4, FER1L6-AS1, FERMT1, FERMT2, FERRY3, FEV, FEZ2,
FEZF1-AS1, FFAR4, FGD4, FGD5-AS1, FGD5P1, FGD6, FGF1, FGF11, FGF12, FGF12-AS2, FGF13, FGF14, FGF14-AS2, FGF18, FGF19, FGF2, FGF20, FGF22, FGF3, FGF4, FGF5, FGF7, FGF8, FGF9, FGFBP2,
FGFR1, FGFR1OP2, FGFR2, FGFR3, FGFR3P6, FGFR4, FGFRL1, FGGY, FGR, FH, FHAD1, FHDC1, FHIP1A, FHIP1A-DT, FHIP1B, FHIP2A, FHIP2B, FHIT, FHL1, FHL1P1, FHL2, FHOD1, FHOD3, FIBCD1, FIBP,
FICD, FIG4, FIGN, FIGNL1, FIGNL2-DT, FILIP1L, FIP1L1, FIRRE, FIRRM, FIS1, FITM2, FIZ1, FJX1, FKBP10, FKBP11, FKBP14, FKBP15, FKBP1A, FKBP1B, FKBP2, FKBP3, FKBP4, FKBP4P6, FKBP7, FKBP8,
FKBP9, FKBPL, FKRP, FKTN, FKTN-AS1, FLAD1, FLCN, FLG-AS1, FLI1, FLII, FLJ13224, FLJ30679, FLJ33534, FLJ36000, FLJ38576, FLJ46284, FLNA, FLNB, FLNC, FLNC-AS1, FLOT1, FLOT2, FLRT3, FLT3, FLT3LG,
FLT4, FLVCR1, FLVCR1-DT, FLVCR2, FLYWCH1, FLYWCH2, FMC1, FMC1-LUC7L2, FMN1, FMN2, FMNL1, FMNL2, FMNL3, FMO4, FMO5, FMR1, FMR1-AS1, FN3K, FNBP1, FNBP1L, FNBP4, FNDC1, FNDC1-AS1, FNDC10, FNDC3A,
FNDC3B, FNDC4, FNDC5, FNIP1, FNIP2, FNTA, FNTB, FO704657.1, FOCAD, FOCAD-AS1, FOLH1, FOS, FOSB, FOSL1, FOSL2, FOSL2-AS1, FOXA1, FOXA2, FOXA3, FOXB1, FOXD1, FOXD3, FOXD3-AS1, FOXF1, FOXH1,
FOXI1, FOXJ1, FOXJ2, FOXJ3, FOXK1, FOXK2, FOXL1, FOXL2, FOXL2NB, FOXM1, FOXN3, FOXN3-AS1, FOXN4, FOXO1, FOXO1B, FOXO3, FOXO4, FOXP1, FOXP2, FOXP4, FOXP4-AS1, FOXQ1, FOXRED1, FOXRED2, FP565171.1,
FPGS, FPGT, FPGT-TNNI3K, FRA10AC1, FRAS1, FRAT1, FREM2, FREM3, FRG1, FRG1-DT, FRG1BP, FRG1CP, FRG1FP, FRG1HP, FRG1JP, FRK, FRMD3, FRMD4B, FRMD5, FRMD6, FRMD6-AS1, FRMD8, FRMPD1, FRRS1, FRS2,
FRS3, FRY, FRYL, FSAF1, FSCN1, FSCN2, FSD1, FSD1L, FSIP2, FST, FSTL3, FSTL5, FTCD, FTCDNL1, FTH1, FTH1P6, FTL, FTO, FTSJ1, FTSJ3, FTX, FUBP1, FUBP3, FUCA1, FUCA2,
FUNDC1, FUNDC2, FUOM, FURIN, FUS, FUT1, FUT4, FUT5, FUT8, FUT9, FUZ, FXN, FXR1, FXR2, FXYD3, FXYD5, FXYD6, FXYD7, FYCO1, FYN, FYRD1, FYTTD1, FZD1, FZD10, FZD10-AS1,
FZD3, FZD4, FZD4-DT, FZD5, FZD6, FZD7, FZD8, FZR1, G0S2, G2E3, G3BP1, G3BP2, G6PC3, G6PD, GAA, GAB1, GAB2, GABARAP, GABARAPL1, GABARAPL2, GABBR1, GABBR2, GABPA, GABPB1, GABPB2,
GABRA1, GABRA2, GABRA5, GABRB2, GABRB3, GABRD, GABRG3, GABRQ, GAD1, GAD2, GADD45A, GADD45B, GADD45G, GADL1, GAK, GAL, GAL3ST1, GAL3ST4, GALC, GALE, GALK1, GALK2, GALM, GALNS, GALNT1,
GALNT10, GALNT11, GALNT12, GALNT13, GALNT14, GALNT15, GALNT16, GALNT17, GALNT18, GALNT2, GALNT3, GALNT4, GALNT6, GALNT7-DT, GALNT8, GALNTL6, GALT, GAMT, GAN, GANAB, GANC, GAPDH, GAPDHP16, GAPVD1, GAR1,
GAR1-DT, GAREM1, GAREM2, GARIN5A, GARNL3, GARRE1, GARS1, GART, GAS1, GAS1RR, GAS2, GAS2L1, GAS2L3, GAS5, GAS6, GAS6-DT, GAS7, GASK1A, GASK1B, GASK1B-AS1, GATA2, GATA3, GATA3-AS1, GATA4, GATA5,
GATA6, GATA6-AS1, GATAD1, GATAD2A, GATAD2B, GATB, GATC, GATD1, GATD1-DT, GATM, GBA1, GBA1LP, GBA2, GBGT1, GBP1, GBX1, GBX2, GBX2-AS1, GCA, GCAT, GCAWKR, GCC1, GCC2, GCC2-AS1, GCDH,
GCFC2, GCGR, GCH1, GCHFR, GCK, GCLC, GCLM, GCN1, GCNT1, GCNT2, GCNT3, GCOM1, GCSAML, GCSH, GDA, GDAP1, GDAP1L1, GDAP2, GDE1, GDF1, GDF10, GDF11, GDF15, GDF5, GDF6,
GDF7, GDF9, GDI1, GDI2, GDNF, GDPD1, GDPD5, GDPGP1, GEM, GEMIN4, GEMIN5, GEMIN6, GEMIN7, GEMIN8, GEN1, GET1, GET4, GFAP, GFER, GFI1, GFI1B, GFM1, GFM2, GFOD1, GFOD2,
GFOD3P, GFPT1, GFPT2, GFRA1, GFRA2, GFRA3, GFRA4, GFUS, GGA1, GGA2, GGA3, GGACT, GGCT, GGCTP1, GGCX, GGH, GGN, GGNBP2, GGPS1, GGT6, GGT7, GGTA1, GH1, GH2, GHDC,
GHET1, GHITM, GHR, GHRHR, GHRLOS, GID4, GID8, GIGYF1, GIMAP2, GIN1, GINM1, GINS1, GINS2, GINS3, GINS4, GIPC1, GIPC2, GIPC3, GIPR, GIRGL, GIT1, GIT2, GJA3, GJA4, GJB2,
GJB3, GJB6, GJC1, GJC3, GJD2, GJD2-DT, GK, GK5, GKAP1, GLA, GLB1, GLB1L, GLB1L3, GLCCI1, GLCE, GLDC, GLDN, GLE1, GLG1, GLI1, GLI2, GLI3, GLI4, GLIPR1, GLIPR1L1,
GLIPR1L2, GLIPR2, GLIS1, GLIS2, GLIS3, GLMN, GLMP, GLO1, GLOD4, GLP1R, GLRA2, GLRA3, GLRB, GLRX, GLRX2, GLRX3, GLRX5, GLS, GLS2, GLT8D1, GLT8D2, GLTC1, GLTP, GLTPD2, GLUD1,
GLUD1P2, GLUD1P3, GLUD2, GLUL, GLYATL1-AS1, GLYCTK, GLYR1, GMCL1, GMDS-DT, GMEB1, GMEB2, GMFB, GMFG, GMIP, GMNC, GMNN, GMPPA, GMPPB, GMPR, GMPR2, GMPS, GNA11, GNA12, GNA13, GNA14-AS1,
GNAI1, GNAI2, GNAI3, GNAL, GNAO1, GNAO1-DT, GNAQ, GNAS, GNAS-AS1, GNAT1, GNAZ, GNB1, GNB1-DT, GNB1L, GNB2, GNB3, GNB4, GNB5, GNE, GNG10, GNG12, GNG12-AS1, GNG4, GNG5, GNG7,
GNGT2, GNL1, GNL2, GNL3, GNMT, GNPAT, GNPDA1, GNPDA2, GNPNAT1, GNPTAB, GNPTG, GNS, GOLGA1, GOLGA2, GOLGA3, GOLGA4, GOLGA4-AS1, GOLGA5, GOLGA6A, GOLGA7, GOLGA7B, GOLGA7B-DT, GOLGA8A, GOLGA8B, GOLGB1,
GOLIM4, GOLM1, GOLM2, GOLPH3, GOLT1B, GON4L, GON7, GORAB, GORAB-AS1, GORASP1, GORASP2, GOSR1, GOSR2, GOT1, GOT1-DT, GOT2, GPAA1, GPALPP1, GPAM, GPANK1, GPAT3, GPAT4, GPATCH11, GPATCH2, GPATCH2L,
GPATCH4, GPATCH8, GPBP1, GPBP1L1, GPC1, GPC1-AS1, GPC2, GPC3, GPC4, GPC5, GPCPD1, GPD1L, GPD2, GPER1, GPHA2, GPHN, GPHRA, GPI, GPKOW, GPLD1, GPM6B, GPN1, GPN2, GPN3, GPNMB,
GPR101, GPR107, GPR108, GPR137, GPR137B, GPR137C, GPR139, GPR143, GPR146, GPR153, GPR156, GPR157, GPR158, GPR158-AS1, GPR160, GPR161, GPR162, GPR17, GPR176, GPR176-DT, GPR180, GPR19, GPR199P, GPR27, GPR3,
GPR37, GPR37L1, GPR39, GPR4, GPR63, GPR75, GPR75-ASB3, GPR85, GPR89P, GPRASP1, GPRC5A, GPRC5B, GPRC5C, GPRIN1, GPRIN2, GPS1, GPS2, GPS2P2, GPSM2, GPSM3, GPT, GPT2, GPX1, GPX4, GPX7,
GPX8, GRAMD1A, GRAMD1B, GRAMD1C, GRAMD2A, GRAMD2B, GRASLND, GRB10, GRB14, GRB2, GRB7, GREB1L, GREB1L-DT, GREM1, GREM1-AS1, GREM2, GRHL1, GRHL3, GRHPR, GRIA2, GRIA3, GRIA4, GRID1, GRID1-AS2, GRID2IP,
GRIFIN, GRIK3, GRIK4, GRIN1, GRIN2A, GRIN2B, GRIN2C, GRIN2D, GRIN3A, GRIN3B, GRINA, GRK2, GRK3, GRK3-AS1, GRK4, GRK5, GRK6, GRM2, GRM3, GRM4, GRM6, GRM7, GRM8, GRN, GRPEL1,
GRPEL2, GRPR, GRSF1, GRWD1, GS1-24F4.2, GSAP, GSC2, GSDMD, GSDME, GSE1, GSEC, GSG1L, GSK3A, GSK3B, GSK3B-DT, GSKIP, GSN, GSPT1, GSPT2, GSR, GSS, GSTA2, GSTA4, GSTCD, GSTK1,
GSTM1, GSTM3, GSTM4, GSTO1, GSTO2, GSTP1, GSTZ1, GSX2, GTF2A1, GTF2A1-AS1, GTF2B, GTF2E1, GTF2E2, GTF2F1, GTF2F2, GTF2H1, GTF2H2C, GTF2H3, GTF2H4, GTF2H5, GTF2I, GTF2IP1, GTF2IP12, GTF2IP4, GTF2IRD1,
GTF2IRD1P1, GTF2IRD2, GTF2IRD2B, GTF3A, GTF3C1, GTF3C2, GTF3C2-AS2, GTF3C3, GTF3C4, GTF3C5, GTF3C6, GTPBP1, GTPBP2, GTPBP3, GTPBP4, GTPBP6, GTPBP8, GTSE1, GTSE1-DT, GUCD1, GUCY1A1, GUCY1A2, GUCY1B2, GUK1, GULP1,
GUSB, GUSBP1, GUSBP11, GUSBP2, GUSBP5, GVQW3, GXYLT1, GXYLT1P7, GXYLT2, GYG1, GYG2, GYS1, GZF1, GZMM, H1-0, H1-1, H1-10, H1-3, H1-4, H1-5, H1-9P, H2AC10P, H2AC11, H2AC12, H2AC13,
H2AC14, H2AC15, H2AC17, H2AC20, H2AC21, H2AC25, H2AC6, H2AC7, H2AC8, H2AX, H2AZ1, H2AZ2-DT, H2BC10, H2BC11, H2BC12, H2BC13, H2BC14, H2BC15, H2BC17, H2BC18, H2BC21, H2BC26, H2BC4, H2BC5, H2BC6,
H2BC7, H2BC8, H2BC9, H2BW1, H3-3A, H3-3B, H3-4, H3C1, H3C10, H3C11, H3C12, H3C13, H3C4, H3C6, H3C7, H3C8, H3C9P, H3P1, H3P15, H3P20, H3P32, H3P36, H3P41, H3P42, H3P43,
H3P9, H3Y1, H4C1, H4C13, H4C16, H4C2, H4C4, H4C5, H4C6, H6PD, HAAO, HABP2, HABP4, HACD1, HACD2, HACD3, HACD4, HACE1, HACL1, HACL2, HADH, HADHA, HADHB, HAGH, HAGHL,
HAGLR, HAND2, HAND2-AS1, HAPLN1, HAPLN4, HAPSTR1, HAPSTR2, HAR1B, HARBI1, HARS1, HARS2, HAS1, HAS2, HAS3, HASPIN, HAUS1, HAUS2, HAUS3, HAUS4, HAUS5, HAUS5-DT, HAUS7, HAUS8, HAVCR2, HAX1,
HBA1, HBEGF, HBP1, HBQ1, HBS1L, HCAR1, HCCS, HCCS-DT, HCFC1, HCFC1-AS1, HCFC1R1, HCFC2, HCG15, HCG18, HCG25, HCG27, HCG9, HCN1, HCN2, HCN3, HCP5, HCRTR1, HDAC1, HDAC10, HDAC11,
HDAC11-AS1, HDAC2, HDAC3, HDAC4, HDAC4-AS1, HDAC5, HDAC6, HDAC7, HDAC8, HDAC9, HDDC3, HDGF, HDGFL1, HDGFL2, HDGFL3, HDHD2, HDHD3, HDHD5, HDHD5-AS1, HDIP1, HDLBP, HEATR1, HEATR4, HEATR5A, HEATR5A-DT,
HEATR5B, HEBP1, HEBP2, HECA, HECTD1, HECTD2, HECTD3, HECTD4, HECW1, HECW2, HEIH, HELB, HELLS, HELQ, HELZ, HELZ2, HEMK1, HEMK2, HENMT1, HERC1, HERC2, HERC2P2, HERC3, HERC4, HERC5,
HERC6, HERPUD1, HERPUD2, HERPUD2-AS1, HES1, HES2, HES4, HES6, HESX1, HEXA, HEXA-AS1, HEXB, HEXD, HEXIM1, HEXIM2, HEY1, HEY2, HEY2-AS1, HEYL, HFE, HFM1, HGD, HGFAC, HGH1, HGS,
HGSNAT, HHAT, HHATL, HHATL-AS1, HHEX, HHIP, HHIP-AS1, HHIPL1, HIBADH, HIBCH, HIC1, HIC2, HID1, HIF1A, HIF1A-AS3, HIF1AN, HIF3A, HIGD1A, HIGD2A, HIGD2B, HIKESHI, HILPDA, HILPDA-AS1, HINFP, HINT1,
HINT2, HINT3, HIP1, HIP1R, HIPK1, HIPK1-AS1, HIPK2, HIPK3, HIRA, HIRIP3, HIST1H3B, HIVEP1, HIVEP2, HIVEP3, HJURP, HK1, HK2, HK2-DT, HLA-A, HLA-B, HLA-DMA, HLA-DMB, HLA-DPA1, HLA-DPB1, HLA-DQB1,
HLA-F, HLA-H, HLCS, HLCS-AS1, HLF, HLTF-AS1, HLX, HLX-AS1, HM13, HM13-AS1, HM13-IT1, HMBOX1, HMCES, HMCN1, HMCN2, HMG20A, HMG20B, HMGA1, HMGA2, HMGB1, HMGB1P36, HMGB2, HMGB3, HMGB3P22, HMGB3P27,
HMGCL, HMGCLL1, HMGCR, HMGCS1, HMGN1, HMGN1P15, HMGN1P6, HMGN2, HMGN3, HMGN3-AS1, HMGN4, HMGXB3, HMGXB4, HMMR, HMOX1, HMOX2, HMSD, HMX2, HMX3, HNF1A, HNF4A-AS1, HNF4G, HNRNPA0, HNRNPA1, HNRNPA1P6,
HNRNPA2B1, HNRNPA3, HNRNPAB, HNRNPC, HNRNPD, HNRNPDL, HNRNPF, HNRNPH1, HNRNPH3, HNRNPK, HNRNPL, HNRNPLL, HNRNPM, HNRNPR, HNRNPU, HNRNPUL1, HNRNPUL2, HNRNPUL2-BSCL2, HOATZ, HOMER1, HOMER2, HOMER3, HOMEZ, HOOK1, HOOK2,
HOOK3, HOPX, HOTAIR, HOTAIRM1, HOXA-AS3, HOXA10, HOXA10-AS, HOXA10-HOXA9, HOXA11-AS, HOXA13, HOXA4, HOXA5, HOXA6, HOXA7, HOXB-AS1, HOXB2, HOXB3, HOXB4, HOXB5, HOXB6, HOXB7, HOXC-AS1, HOXC10, HOXC4, HOXC5,
HOXC6, HOXC8, HOXC9, HOXD10, HOXD11, HOXD3, HOXD8, HOXD9, HP1BP3, HPCA, HPCAL1, HPDL, HPF1, HPGD, HPN, HPRT1, HPS1, HPS3, HPS4, HPS5, HPS6, HPSE, HR, HRAS, HRCT1,
HRH1, HRH3, HRK, HROB, HS1BP3, HS1BP3-IT1, HS2ST1, HS3ST1, HS3ST2, HS3ST3A1, HS3ST4, HS6ST1, HS6ST3, hsa-mir-423, HSBP1, HSBP1L1, HSCB, HSD11B1-AS1, HSD11B1L, HSD11B2, HSD17B1, HSD17B1-AS1, HSD17B10, HSD17B11, HSD17B12,
HSD17B14, HSD17B3-AS1, HSD17B4, HSD17B6, HSD17B7, HSD17B7P2, HSD3B7, HSD52, HSDL1, HSDL2, HSF1, HSF2, HSF2BP, HSF4, HSF5, HSP90AA1, HSP90AB1, HSP90B1, HSPA12A, HSPA12B, HSPA13, HSPA14, HSPA1A, HSPA1B, HSPA1L,
HSPA2, HSPA2-AS1, HSPA4, HSPA4L, HSPA5, HSPA5-DT, HSPA5P1, HSPA6, HSPA8, HSPA9, HSPB1, HSPB6, HSPB8-AS1, HSPB9, HSPBAP1, HSPBP1, HSPD1, HSPE1, HSPE1-MOB4, HSPG2, HTATIP2, HTATSF1, HTD2, HTR1A, HTR1B,
HTR1D, HTR1E, HTR3B, HTR3D, HTR4, HTR5A, HTR6, HTR7, HTR7P1, HTRA1, HTRA2, HTT, HTT-AS, HUNK, HUS1, HUS1B, HVCN1, HYAL2, HYAL3, HYCC1, HYCC2, HYDIN, HYI, HYI-AS1, HYKK,
HYLS1, HYMAI, HYOU1, HYPK, IAH1, IARS1, IBA57, IBA57-DT, IBTK, ICA1, ICA1L, ICAM1, ICAM3, ICAM4-AS1, ICAM5, ICE1, ICE2, ICMT, ICMT-DT, ID1, ID2, ID2-AS1, ID3, IDE, IDH1,
IDH1-AS1, IDH2, IDH3A, IDH3B, IDH3G, IDI1, IDNK, IDS, IDUA, IER2, IER3IP1, IER5, IER5L, IFFO1, IFFO2, IFI27L1, IFI27L2, IFI30, IFI35, IFI6, IFIH1, IFIT1, IFIT3, IFIT5, IFITM10,
IFITM2, IFITM3, IFITM5, IFNAR1, IFNAR2, IFNGR1, IFNGR2, IFNLR1, IFRD1, IFRD2, IFT122, IFT140, IFT20, IFT22, IFT25, IFT38, IFT46, IFT52, IFT54, IFT56, IFT57, IFT70A, IFT70B, IFT74, IFT80,
IFT81, IFT88, IFTAP, IGBP1, IGDCC3, IGDCC4, IGF1R, IGF2, IGF2-AS, IGF2BP1, IGF2BP2, IGF2BP3, IGF2R, IGFBP2, IGFBP3, IGFBP4, IGFBP5, IGFBP6, IGFBP7, IGFBP7-AS1, IGFBPL1, IGFL4, IGFLR1, IGHMBP2, IGHV1-24,
IGHV1-3, IGHV1-45, IGHV1-67, IGHV1OR21-1, IGHV3-63, IGHV7-27, IGHV7-34-1, IGHVIII-38-1, IGKV6-21, IGKV6D-21, IGKV6D-41, IGLV1-36, IGLV1-40, IGLV1-47, IGLV1-51, IGLV11-55, IGLV2-23, IGLV3-19, IGLV3-21, IGLV3-32, IGLV4-3, IGLV6-57, IGLV7-46, IGLV9-49, IGLVV-66,
IGSF11, IGSF22, IGSF3, IGSF9, IGSF9B, IHH, IK, IKBIP, IKBKB, IKBKB-DT, IKBKE, IKBKG, IKZF1, IKZF2, IKZF3, IKZF4, IKZF5, IL10RA, IL10RB, IL11RA, IL12A, IL12A-AS1, IL12B, IL12RB2, IL13,
IL13RA1, IL13RA2, IL15, IL15RA, IL17D, IL17RA, IL17RB, IL17RC, IL17RD, IL17REL, IL18R1, IL19, IL1R1, IL1RAP, IL1RAPL2, IL20, IL20RA, IL21R, IL23A, IL34, IL36RN, IL4I1, IL4R, IL5, IL5RA,
IL6, IL6R, IL6ST, IL6ST-DT, IL7, ILDR1, ILDR2, ILF2, ILF3, ILF3-DT, ILK, ILKAP, ILRUN, ILRUN-AS1, IMMP1L, IMMP2L, IMMT, IMP3, IMP4, IMPA1, IMPA2, IMPACT, IMPDH1, IMPDH2, IMPG1,
INAFM1, INAFM2, INAVA, INCA1, INCENP, INF2, ING1, ING2, ING2-DT, ING3, ING4, ING5, INGX, INHA, INHBA, INHBB, INIP, INKA1, INKA2, INKA2-AS1, INO80, INO80B, INO80B-WBP1, INO80C, INO80D,
INO80E, INPP1, INPP4A, INPP4B, INPP5A, INPP5B, INPP5D, INPP5E, INPP5F, INPP5K, INPPL1, INS-IGF2, INSIG1, INSIG1-DT, INSIG2, INSL6, INSM2, INSR, INSRR, INSYN2A, INSYN2B, INTS1, INTS10, INTS11, INTS12,
INTS13, INTS14, INTS15, INTS2, INTS3, INTS4, INTS4P1, INTS5, INTS6, INTS6-AS1, INTS6L, INTS6L-AS1, INTS7, INTS8, INTS9, INTU, INVS, IP6K1, IPO11, IPO13, IPO4, IPO5, IPO7, IPO8, IPO9,
IPO9-AS1, IPPK, IQANK1, IQCB1, IQCC, IQCE, IQCH, IQCH-AS1, IQCK, IQCN, IQGAP1, IQGAP2, IQGAP3, IQSEC1, IQSEC2, IQSEC3P2, IQSEC3P3, IQUB, IRAG1-AS1, IRAK1, IRAK1BP1, IRAK2, IRAK3, IRAK4, IRF1,
IRF2, IRF2-DT, IRF2BP1, IRF2BP2, IRF2BPL, IRF3, IRF4, IRF5, IRF6, IRF7, IRF8, IRF9, IRGQ, IRS1, IRS2, IRS4, IRX3, IRX4, IRX4-DT, IRX5, IRX6, ISCA1, ISCA2, ISCU, ISG15,
ISG20, ISG20L2, ISL1, ISL1-DT, ISL2, ISLR2, ISM1, ISM2, ISOC1, IST1, ISY1, ISY1-RAB43, ISYNA1, ITCH, ITFG1, ITFG2-AS1, ITGA1, ITGA10, ITGA11, ITGA2, ITGA2B, ITGA3, ITGA4, ITGA5, ITGA6,
ITGA7, ITGA8, ITGA9, ITGA9-AS1, ITGAE, ITGAV, ITGB1, ITGB1-DT, ITGB1BP1, ITGB2, ITGB3, ITGB3BP, ITGB4, ITGB5, ITGB7, ITGB8, ITGB8-AS1, ITIH4, ITIH5, ITLN2, ITM2A, ITM2C, ITPA, ITPK1, ITPKA,
ITPKB, ITPKC, ITPR1, ITPR1-DT, ITPR2, ITPR3, ITPRID2, ITPRIP, ITPRIPL1, ITPRIPL2, ITSN1, ITSN2, IVD, IVNS1ABP, IWS1, IZUMO2, IZUMO4, JADE1, JADE2, JADE3, JAG1, JAG2, JAGN1, JAK1, JAK2,
JAK3, JAKMIP1, JAKMIP1-DT, JAKMIP2, JAKMIP2-AS1, JAM3, JARID2, JARID2-AS1, JDP2, JKAMP, JMJD1C, JMJD1C-AS1, JMJD4, JMJD6, JMJD7, JMJD7-PLA2G4B, JMJD8, JMY, JOSD1, JOSD2, JPH1, JPH2, JPH3, JPH4, JPT1,
JPT2, JPX, JRK, JRKL, JSRP1, JTB, JTB-DT, JUN, JUNB, JUND, JUP, KALRN, KANK1, KANK2, KANK3, KANK4, KANSL1, KANSL1-AS1, KANSL1L, KANSL2, KANSL3, KANTR, KARS1, KARS1P2, KASH5,
KAT14, KAT2A, KAT2B, KAT5, KAT6A, KAT6B, KAT7, KAT8, KATNA1, KATNAL1, KATNAL2, KATNB1, KATNBL1, KATNIP, KAZALD1, KAZALD1-DT, KAZN, KBTBD11, KBTBD11-AS1, KBTBD11-OT1, KBTBD12, KBTBD2, KBTBD3, KBTBD4, KBTBD6,
KBTBD6-DT, KBTBD7, KBTBD8, KCMF1, KCNA1, KCNA2, KCNA3, KCNA4, KCNA6-AS1, KCNA7, KCNAB1, KCNAB2, KCNB1, KCNB2, KCNC1, KCNC3, KCNC4, KCNC4-DT, KCND1, KCND3, KCNE3, KCNF1, KCNG1, KCNG3, KCNH1,
KCNH2, KCNH3, KCNH4, KCNH5, KCNH6, KCNH7, KCNH8, KCNIP2, KCNIP2-AS1, KCNIP3, KCNIP4, KCNJ10, KCNJ11, KCNJ12, KCNJ2, KCNJ2-AS1, KCNJ3, KCNJ4, KCNJ5, KCNJ5-AS1, KCNJ6, KCNK1, KCNK12, KCNK15, KCNK4,
KCNK4-CATSPERZ, KCNK5, KCNK6, KCNK7, KCNK9, KCNMA1, KCNMB4, KCNN1, KCNN2, KCNN3, KCNQ1, KCNQ1DN, KCNQ1OT1, KCNQ2, KCNQ4, KCNQ5, KCNS1, KCNS2, KCNS3, KCNT1, KCNT2, KCNV1, KCTD1, KCTD10, KCTD11,
KCTD12, KCTD13, KCTD14, KCTD15, KCTD16, KCTD17, KCTD18, KCTD19, KCTD2, KCTD20, KCTD21-AS1, KCTD3, KCTD5, KCTD6, KCTD7, KCTD8, KCTD9, KDELR1, KDELR2, KDELR3, KDF1, KDM1A, KDM1B, KDM2A, KDM2B,
KDM3A, KDM3B, KDM4A, KDM4B, KDM4C, KDM5A, KDM5B, KDM5C, KDM6A, KDM6B, KDM7A, KDM7A-DT, KDR, KDSR, KDSR-DT, KEAP1, KEL, KGD4, KHDC1, KHDC1-AS1, KHDC4, KHDRBS1, KHDRBS3, KHK, KHNYN,
KHSRP, KIAA0040, KIAA0232, KIAA0319, KIAA0319L, KIAA0513, KIAA0586, KIAA0753, KIAA0825, KIAA0930, KIAA1143, KIAA1191, KIAA1191P1, KIAA1217, KIAA1328, KIAA1549, KIAA1586, KIAA1614, KIAA1671, KIAA1958, KIAA2013, KICS2, KIF11, KIF12, KIF13A,
KIF13B, KIF14, KIF15, KIF16B, KIF17, KIF18A, KIF18B, KIF19, KIF1A, KIF1B, KIF1C, KIF20B, KIF21A, KIF21B, KIF22, KIF23, KIF23-AS1, KIF26A, KIF26B, KIF27, KIF2A, KIF2C, KIF3A, KIF3C, KIF4A,
KIF5A, KIF5B, KIF5C, KIF6, KIF7, KIF9, KIFAP3, KIFBP, KIFC1, KIFC2, KIFC3, KIN, KIRREL3, KIRREL3-AS3, KISS1R, KITLG, KIZ, KLC1, KLC2, KLC3, KLC4, KLF10, KLF11, KLF13, KLF14,
KLF16, KLF2, KLF2-DT, KLF2P2, KLF3, KLF4, KLF6, KLF7, KLF8, KLHDC1, KLHDC10, KLHDC2, KLHDC3, KLHDC4, KLHDC7A, KLHDC7B, KLHDC8A, KLHDC8B, KLHDC9, KLHL11, KLHL12, KLHL14, KLHL17, KLHL18, KLHL2,
KLHL20, KLHL21, KLHL22, KLHL24, KLHL25, KLHL26, KLHL27, KLHL28, KLHL3, KLHL32, KLHL35, KLHL36, KLHL42, KLHL5, KLHL6-AS1, KLHL7, KLHL8, KLK10, KLK11, KLK15, KLK2, KLK8, KLLN, KLRG1, KMO,
KMT2A, KMT2B, KMT2C, KMT2D, KMT2E, KMT5A, KMT5AP2, KMT5B, KMT5C, KNDC1, KNL1, KNOP1, KNSTRN, KNTC1, KPNA1, KPNA2, KPNA3, KPNA5, KPNB1, KPNB1-DT, KPTN, KRABD2, KRABD3, KRABD4, KRAS,
KRCC1, KREMEN2, KRI1, KRIT1, KRR1, KRT10, KRT10-AS1, KRT18, KRT18P38, KRT18P55, KRT7, KRT8, KRT87P, KRT8P12, KRTAP2-3, KRTAP5-14P, KRTAP5-5, KRTAP5-AS1, KRTCAP2, KRTCAP3, KRTDAP, KSR1, KSR2, KTN1, KTN1-AS1,
KXD1, KY, KYAT1, L1CAM, L2HGDH, L3HYPDH, L3MBTL1, L3MBTL2, L3MBTL3, L3MBTL4, LACC1, LACTB, LACTB2, LACTB2-AS1, LAD1, LAGE3, LAMA1, LAMA3, LAMA4, LAMA5, LAMA5-AS1, LAMB1, LAMB2, LAMB3, LAMC1,
LAMC2, LAMC3, LAMP1, LAMP3, LAMTOR1, LAMTOR2, LAMTOR3, LAMTOR4, LAMTOR5, LAMTOR5-AS1, LANCL2, LAP3, LAPTM4A, LAPTM4B, LARGE1, LARGE2, LARP1, LARP1B, LARP4, LARP4B, LARP4B-DT, LARP6, LARP7, LARS1, LARS2,
LASP1, LATS1, LATS2, LAYN, LBH, LBHD1, LBP, LBR, LBX1-AS1, LBX2, LCA5L, LCAT, LCE3A, LCIIAR, LCLAT1, LCMT1, LCMT1-AS1, LCN10, LCN15, LCN2, LCN8, LCOR, LCORL, LCP1, LCP2,
LCT-AS1, LDAF1, LDAH, LDB1, LDHA, LDHAL6A, LDHB, LDHC, LDLRAD3, LDLRAD4, LEF1, LEF1-AS1, LEFTY1, LEFTY2, LEKR1, LEMD1, LEMD2, LEMD3, LENEP, LENG8, LENG8-AS1, LENG9, LEO1, LEPR, LEPROT,
LEPROTL1, LETM1, LETM2, LETMD1, LETR1, LFNG, LGALS1, LGALS3, LGALS3BP, LGALS8, LGALSL, LGI1, LGI3, LGI4, LGMN, LGR4, LGR5, LGR6, LHB, LHCGR, LHFPL2, LHFPL3, LHFPL4, LHFPL5, LHFPL6,
LHPP, LHX1, LHX1-DT, LHX2, LHX3, LHX4, LHX6, LHX9, LIAS, LIAT1, LIF, LIF-AS1, LIFR, LIFR-AS1, LIG1, LIG3, LIG4, LIMA1, LIMCH1, LIMD1, LIMD2, LIME1, LIMK1, LIMK2, LIMS1,
LIMS2, LIN28B-AS1, LIN52, LIN54, LIN7B, LIN9, LINC-PINT, LINC00114, LINC00200, LINC00229, LINC00240, LINC00261, LINC00327, LINC00336, LINC00339, LINC00347, LINC00351, LINC00426, LINC00454, LINC00460, LINC00466, LINC00467, LINC00471, LINC00472, LINC00473,
LINC00543, LINC00574, LINC00605, LINC00609, LINC00620, LINC00629, LINC00642, LINC00662, LINC00664, LINC00667, LINC00680, LINC00682, LINC00685, LINC00687, LINC00689, LINC00690, LINC00839, LINC00847, LINC00850, LINC00853, LINC00857, LINC00863, LINC00869, LINC00879, LINC00881,
LINC00886, LINC00910, LINC00933, LINC00937, LINC00941, LINC00954, LINC00958, LINC00960, LINC01011, LINC01018, LINC01056, LINC01089, LINC01116, LINC01117, LINC01124, LINC01126, LINC01128, LINC01132, LINC01134, LINC01139, LINC01140, LINC01144, LINC01145, LINC01152, LINC01159,
LINC01168, LINC01191, LINC01192, LINC01194, LINC01201, LINC01205, LINC01251, LINC01252, LINC01260, LINC01266, LINC01270, LINC01271, LINC01275, LINC01285, LINC01287, LINC01322, LINC01336, LINC01339, LINC01347, LINC01348, LINC01350, LINC01356, LINC01381, LINC01391, LINC01399,
LINC01409, LINC01410, LINC01411, LINC01426, LINC01431, LINC01433, LINC01467, LINC01471, LINC01503, LINC01511, LINC01547, LINC01550, LINC01551, LINC01558, LINC01559, LINC01562, LINC01569, LINC01572, LINC01586, LINC01600, LINC01606, LINC01607, LINC01609, LINC01623, LINC01635,
LINC01664, LINC01679, LINC01686, LINC01692, LINC01703, LINC01730, LINC01738, LINC01748, LINC01750, LINC01770, LINC01775, LINC01776, LINC01778, LINC01779, LINC01780, LINC01781, LINC01816, LINC01818, LINC01825, LINC01829, LINC01833, LINC01844, LINC01849, LINC01852, LINC01864
